GO term: localization within membrane
Species: Canis lupus familiaris
Database: Gene Ontology annotations
Description: Any process in which a substance or cellular entity, such as a protein complex or organelle, is transported to, and/or maintained in, a specific location within a membrane.
Identifier: GO:0051668
Synonyms: establishment and maintenance of localization in membrane; establishment and maintenance of position in membrane; localisation within membrane; localization to membrane
Parent terms: is a cellular localization
Child terms with annotated genes: lipoprotein localization to membrane (1); nuclear pore localization (3); membrane raft localization (3); protein localization to membrane (188); establishment of protein localization to membrane (175); vesicle-mediated transport to the plasma membrane (109); receptor diffusion trapping (8); ganglioside GM1 transport to membrane (1)
Aspect: biological process
Further genes annotated only to more specific terms: 381
Evidence codes: IEA electronic annotation

Genes annotated directly: involved in, IEA (4):
CDH13, SEC16A, RAB13, LOC100686869
